Organism: Homo sapiens
Source: CellMarker 2.0
Tissue: Lymph node
Condition: Lymphoma

Marker genes (1):
- PAX5 (paired box 5): experiment (PMID 19100628, 27356711)

Cell type: B cell, Lymph node, Lymphoma
Cell Ontology: CL:0000236
Papers: Pax5 immunostaining in paraffin-embedded sections of canine non-Hodgkin lymphoma: a novel canine pan pre-B- and B-cell marker. Veterinary immunology and immunopathology 2008 (PMID 19100628) | Application of Immunophenotyping and Heteroduplex Polymerase Chain Reaction (hPARR) for Diagnosis of Canine Lymphomas. Asian Pacific journal of cancer prevention : APJCP 2016 (PMID 27356711)
